CORUM
Organism: Mus musculus
Source: Enrichr
Each entry lists subunits of a protein complex or assembly.

Slp5-Rab27A complex (mouse): Rab27a, Sytl5
Smad1-Notch1-p300-Pcaf complex (mouse): Notch1, Kat2b, Ep300, Smad1
Smad2-Smad4 complex (mouse): Smad2, Smad4
Smad3-Smad4 complex (mouse): Smad3, Smad4
Smarcb1/Ini1-Smarca2-Mecp2 complex (mouse): Mecp2, Smarcb1, Smarca2
Smcb-Smcd-PW29 complex (mouse): GM8892, Rad21, Smc1a
Smooth muscle sarcoglycan complex SGC, beta-delta-zeta (mouse): Sgcd, Sgcb, Sgcz
Smrt-Sin3A-Hdac7 complex (mouse): Ncor2, Sin3a, Hdac7
Smurf1-Par6 complex (mouse): Pard6a, Smurf1
Sos1-Abi1-Eps8 complex (mouse): Abi1, Sos1, Eps8
Src-dynamin-synapsin complex (mouse): Src, Dnm1, Dnm2, Syn1
Src1-Ep300-Crebbp complex (mouse): Crebbp, LOC100044566, Ep300
Srf-myogenin-E12 complex (mouse): Srf, Myog, Tcf3
Succinate dehydrogenase complex II (EC 1.3.5.1), mitochondrial (mouse): Sdhd, Sdhb, Sdhc, Sdha
Sycp1-Syce1-Syce2 complex (mouse): Syce2, Syce1, LOC100045404
TEAD1-YAP DNA-protein complex (mouse): Yap1, Tead1
TEAD2-YAP DNA-protein complex (mouse): Yap1, Tead2
TEAD2-multiprotein complex (mouse): Yap1, Gm2423, Mpdz, Tead2
TEAD3-YAP DNA-protein complex (mouse): Yap1, Tead3
TEAD4-YAP DNA-protein complex (mouse): Yap1, Tead4
TGF-beta receptor (mouse): Tgfbr1, Tgfbr2
TIF-IB complex (mouse): Tbp, Taf1c, Taf1a, Taf1b
TMP21-P24 complex (mouse): Nrsn1, Tmed10-ps
TRPV5-S100A10-annexin 2 complex (mouse): Anxa2, Trpv5, S100a10
Tiam1-Efnb1-Epha2 complex (mouse): Efnb1, Epha2, Tiam1
Tip5-Dnmt-Hdac1 complex (mouse): Dnmt3b, Baz2a, Gm4864, Dnmt1
Tis7-Sin3-Hdac1-Ncor1-Sap30 complex (mouse): Ncor1, Ifrd1, Sin3b, Gm4864, Sap30
Tle3-Aes complex (mouse): Tle3, Tle5
Tmsb4x-Lims1-Ilk complex (mouse): Gm6263, Tmsb4x, Lims1
Tp53-BAK1 complex (mouse): Trp53, Bak1
Traf6-p62-aPKC complex, RANK-L stimulated (mouse): Prkci, Traf6, Sqstm1
Trip(Br1)-Dp1-E2F1 complex (mouse): Gm7390, Sertad1, E2f1
Trip(Br2)-Dp1-E2F1 complex (mouse): Sertad2, Gm7390, E2f1
Tripeptidyl peptidase (mouse): Tpp2
Trpc1-dystrophin-alpha1-syntrophin complex (mouse): Trpc1, Dmd, Snta1
Tubulin polyglutamylase complex (mouse): Lrrc49, Tpgs1, Ttll1, Nicn1, Tpgs2
Ubiquitin E3 ligase (Fbxl20, Skp1, Cul1) (mouse): Fbxl20, Gm12988, Cul1
Ubiquitin E3 ligase (Fbxo15, Cul1, Skp1a) (mouse): Gm12988, Fbxo15, Cul1
Ubiquitin E3 ligase (Fbxo2, Skp1a, Cul1, Rbx1) (mouse): Fbxo2, Gm12988, Cul1, Rbx1
Ubiquitin E3 ligase (Fbxo32, Skp1a, Cul1, Rbx1) (mouse): Gm12988, Cul1, Rbx1, Fbxo32
